Organism: Homo sapiens
Source: Harmonizome dataset PFOCR Pathway Figure Associations 2024
Set type: pathway
Association: protein-pathway associations extracted from figures in published literature
Measurement: association by literature curation

Genes (19):
- NGF (nerve growth factor)
- MAX (MYC associated transcriptional regulator X)
- BDNF (brain derived neurotrophic factor)
- TRAF6 (TNF receptor associated factor 6)
- KRAS (KRas proto-oncogene, GTPase)
- TRAF2 (TNF receptor associated factor 2)
- MOS (MOS proto-oncogene, serine/threonine kinase)
- DAXX (death domain associated protein)
- FAS (Fas cell surface death receptor)
- RRAS (RAS related)
- SRF (serum response factor)
- FLNB (filamin B)
- PTPRR (protein tyrosine phosphatase receptor type R)
- ECSIT (ECSIT signaling integrator)
- NLK (nemo like kinase)
- MYC (MYC proto-oncogene, bHLH transcription factor)
- BRAF (B-Raf proto-oncogene, serine/threonine kinase)
- EGF (epidermal growth factor)
- JUN (Jun proto-oncogene, AP-1 transcription factor subunit)

Gene set: PMC2924916__F3
P-values for testing association of the genes within the MAPK signaling pathway with RA in NARAC studies (Pathway Figure Optical Character Recognition, )
Study: PMC2924916
Link: https://pfocr.wikipathways.org/figures/PMC2924916__F3.html
